Organism: Rattus norvegicus
Source: Gene Ontology annotations
Aspect: biological process
Evidence codes: IBA biological aspect of ancestor; IDA direct assay; IEA electronic annotation; ISO sequence orthology

Genes annotated directly (9):
- Arl3 (ARF like GTPase 3): acts upstream of or within, ISO
- LOC120100841 (guanine nucleotide exchange factor MSS4-like): involved in, IBA
- Myo1b (myosin Ib): involved in, ISO
- Myo5a (myosin VA): involved in, ISO
- Plcb3 (phospholipase C beta 3): involved in, IDA PMID:17492941
- Rabif (RAB interacting factor): involved in, IBA
- Rp2 (RP2 activator of ARL3 GTPase): acts upstream of or within, ISO | involved in, IBA; IEA
- Scfd1 (sec1 family domain containing 1): involved in, IDA PMID:9195952
- Sorl1 (sortilin related receptor 1): involved in, IBA; IEA; ISO

Further genes annotated to more specific terms (92):
- Aldh7a1 (aldehyde dehydrogenase 7 family, member A1)
- Amn (amnion associated transmembrane protein)
- Ank3 (ankyrin 3)
- Ankfy1 (ankyrin repeat and FYVE domain containing 1)
- Ap1ar (adaptor-related protein complex 1 associated regulatory protein)
- Ap1g1 (adaptor related protein complex 1 subunit gamma 1)
- Ap1m1 (adaptor related protein complex 1 subunit mu 1)
- Ap1m2 (adaptor related protein complex 1 subunit mu 2)
- Ap2m1 (adaptor related protein complex 2 subunit mu 1)
- Ap3d1 (adaptor related protein complex 3 subunit delta 1)
- Ap3m1 (adaptor related protein complex 3 subunit mu 1)
- Ap3m2 (adaptor related protein complex 3 subunit mu 2)
- Ap3s1 (adaptor related protein complex 3 subunit sigma 1)
- Ap3s2 (adaptor related protein complex 3 subunit sigma 2)
- Ap4m1 (adaptor related protein complex 4 subunit mu 1)
- Arf1 (ARF GTPase 1)
- Arfgef2 (ARF guanine nucleotide exchange factor 2)
- Arfrp1 (ARF related protein 1)
- Armh3 (armadillo-like helical domain containing 3)
- Bbs1 (Bardet-Biedl syndrome 1)
- Bbs2 (Bardet-Biedl syndrome 2)
- Blzf1 (basic leucine zipper nuclear factor 1)
- Ccdc22 (CCC complex scaffolding subunit CCDC22)
- Ccdc91 (coiled-coil domain containing 91)
- Ccdc93 (CCC complex scaffolding subunit CCDC93)
- Cep19 (centrosomal protein 19)
- Cln3 (CLN3 lysosomal/endosomal transmembrane protein, battenin)
- Commd1 (copper metabolism domain containing 1)
- Coro7 (coronin 7)
- Cttn (cortactin)
- Dnm2 (dynamin 2)
- Dop1a (DOP1 leucine zipper like protein A)
- Dop1b (DOP1 leucine zipper like protein B)
- Ehd3 (EH-domain containing 3)
- ENSRNOG00000062839
- Eps15 (epidermal growth factor receptor pathway substrate 15)
- Exoc2 (exocyst complex component 2)
- Exoc4 (exocyst complex component 4)
- Exoc6 (exocyst complex component 6)
- Exoc6b (exocyst complex component 6B)
- Exoc8 (exocyst complex component 8)
- Gak (cyclin G associated kinase)
- Gbf1 (golgi brefeldin A resistant guanine nucleotide exchange factor 1)
- Gga1 (golgi associated, gamma adaptin ear containing, ARF binding protein 1)
- Gga2 (golgi associated, gamma adaptin ear containing, ARF binding protein 2)
- Gga3 (golgi associated, gamma adaptin ear containing, ARF binding protein 3)
- Golga4 (golgin A4)
- Golga7 (golgin A7)
- Golph3 (golgi phosphoprotein 3)
- Golph3l (golgi phosphoprotein 3-like)
- Igf2r (insulin-like growth factor 2 receptor)
- Kif13a (kinesin family member 13A)
- Kif16b (kinesin family member 16B)
- Klhl20 (kelch-like family member 20)
- Krt18 (keratin 18)
- Lamp1 (lysosome associated membrane protein 1)
- Laptm5 (lysosomal protein transmembrane 5)
- Llgl1 (LLGL scribble cell polarity complex component 1)
- M6pr (mannose-6-phosphate receptor, cation dependent)
- Macf1 (microtubule-actin crosslinking factor 1)
- Nme4 (NME/NM23 nucleoside diphosphate kinase 4)
- Nsf (N-ethylmaleimide sensitive factor, vesicle fusing ATPase)
- Optn (optineurin)
- Phaf1 (phagophore assembly factor 1)
- Prepl (prolyl endopeptidase-like)
- Rab10 (RAB10, member RAS oncogene family)
- Rab11fip3 (RAB11 family interacting protein 3)
- Rab13 (RAB13, member RAS oncogene family)
- Rab14 (RAB14, member RAS oncogene family)
- Rab26 (RAB26, member RAS oncogene family)
- Rab31 (RAB31, member RAS oncogene family)
- Rab34 (RAB34, member RAS oncogene family)
- Rabep1 (rabaptin, RAB GTPase binding effector protein 1)
- Rbsn (rabenosyn, RAB effector)
- Sec16a (SEC16 homolog A, endoplasmic reticulum export factor)
- Slc30a6 (solute carrier family 30 member 6)
- Sort1 (sortilin 1)
- Sptbn1 (spectrin, beta, non-erythrocytic 1)
- Steap2 (STEAP2 metalloreductase)
- Stxbp5 (syntaxin binding protein 5)
- Stxbp5l (syntaxin binding protein 5L)
- Sys1 (Sys1 golgi trafficking protein)
- Tgoln2 (trans-golgi network protein 2)
- Tm9sf4 (transmembrane 9 superfamily member 4)
- Vamp2 (vesicle-associated membrane protein 2)
- Vamp3 (vesicle-associated membrane protein 3)
- Vamp4 (vesicle-associated membrane protein 4)
- Vamp5 (vesicle-associated membrane protein 5)
- Vamp7 (vesicle-associated membrane protein 7)
- Vps35l (VPS35 endosomal protein sorting factor like)
- Vti1a (vesicle transport through interaction with t-SNAREs 1A)
- Vti1b (vesicle transport through interaction with t-SNAREs 1B)

GO term: post-Golgi vesicle-mediated transport
The directed movement of substances from the Golgi to other parts of the cell, including organelles and the plasma membrane, mediated by small transport vesicles.
Identifier: GO:0006892
Synonyms: post-Golgi transport
Parent terms: is a Golgi vesicle transport
Child terms with annotated genes: Golgi to plasma membrane transport (57); Golgi to endosome transport (17); Golgi to vacuole transport (24)
